Organism: Homo sapiens
Source: Enrichr library ARCHS4 TFs Coexp
Set type: genes whose expression correlates most with the named gene across public RNA-seq samples
Resource: http://amp.pharm.mssm.edu/archs4

Genes (299):
AC005077.14, AC005752.10, AC130709.1, ACKR5, ACSBG2, ACTL7A, ACTL7B, ACTRT2, ADAM6, AKAP1, AL121578.7, ANKRD30BP3, ANKRD53, AP2A1, ARHGEF26, ARIH1, AVL9, BMPR1B, BOD1L2, BPIFA3, BPNT1, BRAT1, C10orf62, C11orf42, C16orf78,
C16orf82, C20orf141, C20orf173, C21orf140, C22orf46P, C3orf22, CALR3, CAPZA3, CARM1, CBY2, CCDC185, CCDC188, CCDC196, CCDC54, CCDC63, CCDC9, CCNI2, CDK11A, CEP43, CFAP144P1, CH507-42P11.2, CIMAP1D, CLK2P1, CNTLN, COG7,
CPEB1, CRISP2, CST13P, CTB-134H23.2, CTD-2008P7.6, CTD-2299E8.1, CYP11B1, DCAF1, DNAJB8, DRICH1, DUSP21, ELOA2, EVX2, FAM107A, FAM153A, FAM187B, FAM238B, FBRS, FNDC8, FOXP1, FSCB, FSCN1P1, FUNDC2P2, GARIN1B, GARIN2,
GARIN3, GARIN4, GARIN5B, GARIN6, GFPT1, GGN, GIGYF1, GIGYF2, GOLGA2P6, GOLGA6B, GOLGA6C, GOLGA6D, GOLGA6L10, GOLGA6L17P, GOLGA6L2, GOLGA6L22, GOLGA6L3P, GOLGA6L5P, GOLGA6L6, GOLGA6L7, GOLGA8F, GOLGA8G, GOLGA8K, GOLGA8O, GOLGA8T,
GTF2IP12, GTF2IP13, GTF2IP20, H1-7, H1-9P, H4C15, HLA-F, HOMER2P1, HOMER2P2, HSPA1L, HSPA4, HTATSF1P1, IFNL3P1, IQCF4P, IRF1, IRF2BPL, ISG20L2, KANK1, KIF2B, KLLN, LELP1, LMNTD2, LMOD3, LOXHD1, LYRM1,
MACC1, MAPKBP1, MARCKSL1P2, MC5R, ME2, MEMO1, MEX3B, MLLT3, MORC2, MROH5, MS4A14, MYH7B, NABP1, NCR1, NFKBIB, NHP2P2, NOVA2, NPIPB4, NPIPB6, NSUN4, NTNG1, NUCLEOLINP1, ODF1, ODF2, ONECUT3,
OR2H1, OR7E101P, OXCT2, OXCT2P1, PCDHA5, PCSK4, PELP1, PGK2, PHC3, PLD5, PLEKHA3, POM121L9P, PPP1R2C, PRM1, PRM2, PRM3, PROCA1, PRR30, PRSS58, REXO1, RFX1, RGS22, RNF133, RNF148, RNF151,
RNF24, RP11-100G15.12, RP11-1023L17.2, RP11-104H15.12, RP11-1094M14.7, RP11-10O17.1, RP11-113D6.10, RP11-114H24.2, RP11-1379J22.7, RP11-160C18.2, RP11-179A10.2, RP11-229P13.2, RP11-244K5.6, RP11-249L12.1, RP11-24B13.2, RP11-24M17.5, RP11-261C10.7, RP11-266L9.3, RP11-274B21.2, RP11-290O12.1, RP11-292B8.2, RP11-294C11.11, RP11-334E6.2, RP11-346I3.2, RP11-358L22.2,
RP11-384K6.6, RP11-402G3.5, RP11-404K5.2, RP11-457D20.2, RP11-483E23.2, RP11-486O13.5, RP11-526D8.7, RP11-566K19.5, RP11-578F21.4, RP11-613H2.1, RP11-617J18.1, RP11-628J14.1, RP11-690G19.4, RP11-694O4.1, RP11-727F15.14, RP11-798K23.3, RP11-823P9.3, RP11-848G14.5, RP11-91K8.4, RP11-974F13.5, RP11-98J23.1, RP13-254B10.1, RP5-860F19.8, RPGRIP1, RPS14P4,
RPS6P21, RTP5, SAXO1, SLC6A10P, SLFNL1, SMCP, SMKR1, SOX30, SPACA4, SPATA3, SPATA31A1, SPATA31C1, SPATA31C2, SPATA31D3, SPATA31D4, SPATA31D5P, SPATA31E1, SPATA31F1, SPATA31F2P, SPATA32, SPATC1, SPDYE10, SPECC1, SPEM1, SPEM2,
SPPL2C, SRRM5, STPG3, TBATA, TBC1D28, TBC1D29P, TBC1D3B, TBC1D3G, TBC1D3P1, TBC1D3P2, TCP11, TEKT5, TEX38, TEX44, TIMM29, TMCO5A, TMCO5B, TMEM191A, TMEM191B, TMEM191C, TNP1, TNP2, TPD52L3, TPPP2, TRIM17,
TRIM42, TRIML2, TSKS, TSSK1B, TSSK2, TSSK6, TTC28, TTLL8, TXNDC2, U51561.1, UBE2U, UBL4B, UBQLN3, VN1R32P, VRK3, Z97634.3, ZBTB8A, ZDHHC19, ZMYND15, ZNF414, ZNF513, ZNF646, ZNG1C, ZSWIM9

Gene list: ZC3H18 human tf ARCHS4 coexpression
